Organism: Mus musculus
Source: miEAA, miRWalk Pathways mature

microRNAs (39):
- mmu-let-7b-5p
- mmu-miR-101a-3p
- mmu-miR-103-3p
- mmu-miR-122-5p
- mmu-miR-124-3p
- mmu-miR-126a-3p
- mmu-miR-133a-3p
- mmu-miR-134-5p
- mmu-miR-136-5p
- mmu-miR-140-5p
- mmu-miR-146a-5p
- mmu-miR-149-5p
- mmu-miR-155-5p
- mmu-miR-15a-5p
- mmu-miR-16-5p
- mmu-miR-17-5p
- mmu-miR-181a-5p
- mmu-miR-190a-5p
- mmu-miR-19b-3p
- mmu-miR-1a-3p
- mmu-miR-200a-3p
- mmu-miR-223-3p
- mmu-miR-24-3p
- mmu-miR-26a-5p
- mmu-miR-297a-5p
- mmu-mir-29a
- mmu-miR-301b-3p
- mmu-miR-30e-5p
- mmu-miR-324-3p
- mmu-miR-340-5p
- mmu-miR-34b-5p
- mmu-miR-362-5p
- mmu-miR-425-5p
- mmu-miR-466h-5p
- mmu-miR-541-5p
- mmu-miR-709
- mmu-miR-758-3p
- mmu-miR-7b-5p
- mmu-miR-9-5p

microRNA set: WP480 T Cell Receptor Signaling Pathway
